# Rap1gap

Organism: Mus musculus
Source: miEAA, NPInter mature

microRNAs (5):
- mmu-miR-876-3p
- mmu-miR-1927
- mmu-miR-207
- mmu-miR-183-3p
- mmu-miR-468-3p
